SNORD116-5 (Homo sapiens): relations recorded in curated interaction databases

SNORD116-5 interacts with HNRNPL (BioGRID) [PMID 28611215].